BL5157 (SGOL2)
Homo sapiens, Harmonizome dataset NURSA Protein Complexes

Set type: protein complex
Association: protein-protein complex associations by identification of protein in complex recovered using IP-MS
Measurement: protein complex by immuno-precipitation followed by mass spectrometry

Genes (101):
- PCBP1 (poly(rC) binding protein 1)
- GAPDH (glyceraldehyde-3-phosphate dehydrogenase)
- EEF1A2 (eukaryotic translation elongation factor 1 alpha 2)
- UBQLN1 (ubiquilin 1)
- ACTG2 (actin gamma 2, smooth muscle)
- SREBF1 (sterol regulatory element binding transcription factor 1)
- GTF2I (general transcription factor IIi)
- TARDBP (TAR DNA binding protein)
- HRNR (hornerin)
- RPL7 (ribosomal protein L7)
- SEPTIN9 (septin 9)
- DSG1 (desmoglein 1)
- S100A8 (S100 calcium binding protein A8)
- S100A7 (S100 calcium binding protein A7)
- CELSR1 (cadherin EGF LAG seven-pass G-type receptor 1)
- MFAP4 (microfibril associated protein 4)
- ANLN (anillin, actin binding protein)
- FHL3 (four and a half LIM domains 3)
- ABCA1 (ATP binding cassette subfamily A member 1)
- TRIM21 (tripartite motif containing 21)
- PASK (PAS domain containing serine/threonine kinase)
- CCT3 (chaperonin containing TCP1 subunit 3)
- SEPTIN2 (septin 2)
- DDX41 (DEAD-box helicase 41)
- DSP (desmoplakin)
- HSPA5 (heat shock protein family A (Hsp70) member 5)
- HSPA1A (heat shock protein family A (Hsp70) member 1A)
- LCN1 (lipocalin 1)
- JUP (junction plakoglobin)
- TMPO (thymopoietin)
- TUBB2A (tubulin beta 2A class IIa)
- HSPA1L (heat shock protein family A (Hsp70) member 1 like)
- POLDIP3 (DNA polymerase delta interacting protein 3)
- ACTB (actin beta)
- CMYA5 (cardiomyopathy associated 5)
- FLNA (filamin A)
- TBC1D15 (TBC1 domain family member 15)
- RPRD2 (regulation of nuclear pre-mRNA domain containing 2)
- RUVBL2 (RuvB like AAA ATPase 2)
- RBM25 (RNA binding motif protein 25)
- ZDBF2 (zinc finger DBF-type containing 2)
- PDHX (pyruvate dehydrogenase complex component X)
- RPS4X (ribosomal protein S4 X-linked)
- CTSD (cathepsin D)
- RFC4 (replication factor C subunit 4)
- EEF1A1 (eukaryotic translation elongation factor 1 alpha 1)
- HSPA1B (heat shock protein family A (Hsp70) member 1B)
- HSPA8 (heat shock protein family A (Hsp70) member 8)
- C4A (complement C4A (Chido/Rodgers blood group))
- TRIP13 (thyroid hormone receptor interactor 13)
- NOLC1 (nucleolar and coiled-body phosphoprotein 1)
- XRCC6 (X-ray repair cross complementing 6)
- DNAH11 (dynein axonemal heavy chain 11)
- VIM (vimentin)
- CCT2 (chaperonin containing TCP1 subunit 2)
- HSPA2 (heat shock protein family A (Hsp70) member 2)
- RPL8 (ribosomal protein L8)
- HNRNPM (heterogeneous nuclear ribonucleoprotein M)
- NUMA1 (nuclear mitotic apparatus protein 1)
- HSPB1 (heat shock protein family B (small) member 1)
- SEPTIN7 (septin 7)
- ETS2 (ETS proto-oncogene 2, transcription factor)
- RBM39 (RNA binding motif protein 39)
- TRAK2 (trafficking kinesin protein 2)
- UBC (ubiquitin C)
- TUBB (tubulin beta class I)
- TOP2A (DNA topoisomerase II alpha)
- CCAR2 (cell cycle and apoptosis regulator 2)
- SGO2 (shugoshin 2)
- LYZ (lysozyme)
- DCD (dermcidin)
- TUBA3E (tubulin alpha 3e)
- TUBB4B (tubulin beta 4B class IVb)
- PCMT1 (protein-L-isoaspartate (D-aspartate) O-methyltransferase)
- MYO6 (myosin VI)
- PCNX3 (pecanex 3)
- DLAT (dihydrolipoamide S-acetyltransferase)
- PARP1 (poly(ADP-ribose) polymerase 1)
- DDX17 (DEAD-box helicase 17)
- CSTA (cystatin A)
- HSP90AB1 (heat shock protein 90 alpha family class B member 1)
- RIF1 (replication timing regulatory factor 1)
- ARHGEF39 (Rho guanine nucleotide exchange factor 39)
- UBA52 (ubiquitin A-52 residue ribosomal protein fusion product 1)
- PCBP2 (poly(rC) binding protein 2)
- LOC100289290
- TFAP4 (transcription factor AP-4)
- SHROOM3 (shroom family member 3)
- FUBP1 (far upstream element binding protein 1)
- DLST (dihydrolipoamide S-succinyltransferase)
- TUBA1C (tubulin alpha 1c)
- DDX39A (DExD-box helicase 39A)
- LACRT (lacritin)
- FGD1 (FYVE, RhoGEF and PH domain containing 1)
- HSPA6 (heat shock protein family A (Hsp70) member 6)
- HNRNPK (heterogeneous nuclear ribonucleoprotein K)
- CNOT1 (CCR4-NOT transcription complex subunit 1)
- MAD1L1 (mitotic arrest deficient 1 like 1)
- LMNA (lamin A/C)
- RBBP7 (RB binding protein 7, chromatin remodeling factor)
- RBBP4 (RB binding protein 4, chromatin remodeling factor)
